Organism: Schizosaccharomyces pombe
Source: PomBase single-locus phenotype annotations

Genes whose perturbation gives this phenotype (185):
- acp2: acp2delta (deletion, gel electrophoresis) PMID:20625380
- afg1: afg1delta (deletion, gel electrophoresis) PMID:20625380
- alm1: alm1delta (deletion, gel electrophoresis) PMID:20625380
- alp31: alp31delta (deletion, gel electrophoresis) PMID:20625380
- apc14: apc14delta (deletion, gel electrophoresis) PMID:20625380
- arg6: arg6delta (deletion, gel electrophoresis) PMID:20625380
- arg7: arg7delta (deletion, gel electrophoresis) PMID:20625380
- arp1: arp1delta (deletion, gel electrophoresis) PMID:20625380
- atp11: atp11delta (deletion, gel electrophoresis) PMID:20625380
- atp14: atp14delta (deletion, gel electrophoresis) PMID:20625380
- azr1: azr1delta (deletion, gel electrophoresis) PMID:20625380
- blt1: blt1delta (deletion, gel electrophoresis) PMID:20625380
- bqt1: bqt1delta (deletion, gel electrophoresis) PMID:20625380
- cay1: cay1delta (deletion, gel electrophoresis) PMID:25398909; cay1delta (deletion, gel electrophoresis) PMID:41201383
- cce1: cce1delta (deletion, gel electrophoresis) PMID:20625380
- ccq1: ccq1(1-500) (partial_amino_acid_deletion, Not assayed or wild type, gel electrophoresis) PMID:29216371; ccq1(1-441) (partial_amino_acid_deletion, Not assayed or wild type, gel electrophoresis) PMID:29216371
- ccr1: ccr1delta (deletion, gel electrophoresis) PMID:20625380
- cdc1: cdc1-7 (unknown, Not assayed or wild type, gel electrophoresis) PMID:12697806
- cdc17: cdc17-K42 (amino_acid_mutation, Not assayed or wild type, gel electrophoresis) PMID:12697806
- cdc27: cdc27-K3 (amino_acid_mutation, Not assayed or wild type, gel electrophoresis) PMID:12697806
- cdc6: cdc6-ts3 (amino_acid_mutation, Not assayed or wild type, gel electrophoresis) PMID:12697806; cdc6-23 (amino_acid_mutation, Not assayed or wild type, gel electrophoresis) PMID:12697806; cdc6-121 (unknown, Not assayed or wild type, gel electrophoresis) PMID:12697806; 2 more
- cho2: cho2delta (deletion, gel electrophoresis) PMID:20625380
- cka1: orb5-19 (unknown, Not assayed or wild type, gel electrophoresis) PMID:31131414
- ckb2: ckb2delta (deletion, gel electrophoresis) PMID:20625380
- cld1: SPAC6G10.03cdelta (deletion, gel electrophoresis) PMID:20625380
- clg1: clg1delta (deletion, gel electrophoresis) PMID:20625380
- clr4: clr4delta (deletion, gel electrophoresis) PMID:29216371
- clr6: clr6-1 (amino_acid_mutation, Not assayed or wild type, gel electrophoresis) PMID:19620282
- coy1: coy1delta (deletion, gel electrophoresis) PMID:20625380
- csi2: csi2delta (deletion, gel electrophoresis) PMID:20625380
- csn5: csn5delta (deletion, gel electrophoresis) PMID:20625380
- cul3: cul3delta (deletion, gel electrophoresis) PMID:20625380
- dbl2: dbl2delta (deletion, gel electrophoresis) PMID:20625380
- dna2: dna2-C2 (amino_acid_mutation, Not assayed or wild type, gel electrophoresis) PMID:15485922
- dop1: dop1delta (deletion, gel electrophoresis) PMID:20625380
- dsc3: dsc3delta (deletion, gel electrophoresis) PMID:20625380
- est1: ccq1(1-441)-13xMyc-est1 (fusion_or_chimera, Not assayed or wild type, gel electrophoresis) PMID:29216371
- fah2: fah2delta (deletion, gel electrophoresis) PMID:20625380
- ftp105 (Ubp5 interacting protein Ftp10): hid1delta (deletion, gel electrophoresis) PMID:20625380
- fzr2: fzr2delta (deletion, gel electrophoresis) PMID:20625380
- gad8: gad8delta (deletion, gel electrophoresis) PMID:19546237
- gcn20: gcn20delta (deletion, gel electrophoresis) PMID:20625380
- gid8: gid8delta (deletion, gel electrophoresis) PMID:20625380
- glm1: glm1delta (deletion, gel electrophoresis) PMID:20625380
- gpd2: gpd2delta (deletion, gel electrophoresis) PMID:20625380
- gpx1 (H2O2 scavenger glutathione peroxidase Gpx1): gpx1delta (deletion, gel electrophoresis) PMID:20625380
- gud1: gud1delta (deletion, gel electrophoresis) PMID:20625380
- hmo1: hmo1delta (deletion, gel electrophoresis) PMID:20625380
- hob1: hob1delta (deletion, gel electrophoresis) PMID:17671430
- hta1: hta1delta (deletion, gel electrophoresis) PMID:20625380
- irs4: irs4delta (deletion, gel electrophoresis) PMID:20625380
- iws1: iws1delta (deletion, gel electrophoresis) PMID:20625380
- ker1: ker1delta (deletion, gel electrophoresis) PMID:20625380
- lsk1: lsk1delta (deletion, gel electrophoresis) PMID:20625380
- mak3: mak3delta (deletion, gel electrophoresis) PMID:20625380
- mcl1: mcl1-1 (partial_amino_acid_deletion, Not assayed or wild type, gel electrophoresis) PMID:12455694
- mcp1: mcp1delta (deletion, gel electrophoresis) PMID:20625380
- met11: met11delta (deletion, gel electrophoresis) PMID:20625380
- meu17: meu17delta (deletion, gel electrophoresis) PMID:20625380
- meu23: meu23delta (deletion, gel electrophoresis) PMID:20625380
- mit1: mit1delta (deletion, gel electrophoresis) PMID:29216371
- mix17: mix17delta (deletion, gel electrophoresis) PMID:20625380
- mni1: mni1delta (deletion, gel electrophoresis) PMID:20625380
- mok13: mok13delta (deletion, gel electrophoresis) PMID:20625380
- mpc1 (protein mpc1): mpc1delta (deletion, gel electrophoresis) PMID:20625380
- mss51: mss51delta (deletion, gel electrophoresis) PMID:20625380
- mtg1: mtg1delta (deletion, gel electrophoresis) PMID:20625380
- naa35: naa35delta (deletion, gel electrophoresis) PMID:20625380
- nup132: nup132delta (deletion, gel electrophoresis) PMID:20625380
- nup60: nup60delta (deletion, gel electrophoresis) PMID:20625380
- nup61 (nucleoporin Nup61): nup61delta (deletion, gel electrophoresis) PMID:20625380
- nxt3: nxt3delta (deletion, gel electrophoresis) PMID:20625380
- opa3: opa3delta (deletion, gel electrophoresis) PMID:20625380
- pef1: pef1delta (deletion, gel electrophoresis) PMID:20625380
- pfh1: pfh1+ (wild_type, Overexpression, gel electrophoresis) PMID:26041456
- pfl8 (glycoprotein): pfl8delta (deletion, gel electrophoresis) PMID:20625380
- pho1: pho1delta (deletion, gel electrophoresis) PMID:20625380
- pho7: pho7delta (deletion, gel electrophoresis) PMID:20625380
- pli1: pli1delta (deletion, gel electrophoresis) PMID:24925530; pli1delta (deletion, gel electrophoresis) PMID:15359282; pli1-C321S (amino_acid_mutation, Not assayed or wild type, gel electrophoresis) PMID:15359282
- pmt3: pmt3delta (deletion, gel electrophoresis) PMID:20625380; pmt3delta (deletion, gel electrophoresis) PMID:24925530; pmt3delta (deletion, gel electrophoresis) PMID:29216371; 1 more
- pob3: pob3delta (deletion, gel electrophoresis) PMID:20625380
- pof5: pof5delta (deletion, gel electrophoresis) PMID:20625380
- pol1: swi7-H4 (unknown, Not assayed or wild type, gel electrophoresis) PMID:18615848; pol1-ts11 (amino_acid_mutation, Not assayed or wild type, gel electrophoresis) PMID:12697806; pol1-ts13 (partial_amino_acid_deletion, Not assayed or wild type, gel electrophoresis) PMID:30796050; 1 more
- pot1: pot1-F520A (amino_acid_mutation, Not assayed or wild type, gel electrophoresis) PMID:26365187; pot1-I453R (amino_acid_mutation, Not assayed or wild type, gel electrophoresis) PMID:26365187; pot1-W519R (amino_acid_mutation, Not assayed or wild type, gel electrophoresis) PMID:26365187
- poz1: poz1-K139E (amino_acid_mutation, Not assayed or wild type, gel electrophoresis) PMID:29149597; poz1-R218E (amino_acid_mutation, Not assayed or wild type, gel electrophoresis) PMID:29160296; poz1-R218E (amino_acid_mutation, Not assayed or wild type, gel electrophoresis) PMID:29149597; 25 more
- ppk8: ppk8delta (deletion, gel electrophoresis) PMID:20625380
- ppm1: ppm1delta (deletion, gel electrophoresis) PMID:25398909
- ppr8: ppr8delta (deletion, gel electrophoresis) PMID:20625380
- pst2: pst2delta (deletion, gel electrophoresis) PMID:20625380
- ptf2: ptf2delta (deletion, gel electrophoresis) PMID:20625380
- pus4 (tRNA pseudouridine synthase): pus4delta (deletion, gel electrophoresis) PMID:20625380
- rad1: rad1+ (wild_type, Overexpression, gel electrophoresis) PMID:9487130
- rad13: rad13-NRC3241 (unknown, Not assayed or wild type, gel electrophoresis) PMID:9487130
- raf2: raf2delta (deletion, gel electrophoresis) PMID:20625380
- rap1: rap1-I655R (amino_acid_mutation, Not assayed or wild type, gel electrophoresis) PMID:23133674; rap1-I655R (amino_acid_mutation, Not assayed or wild type, Electrophoretic mobility shift assay data) PMID:21217703; rap1-L478A (amino_acid_mutation, Not assayed or wild type, gel electrophoresis) PMID:29160296; 31 more
- rdl1: rdl1delta (deletion, gel electrophoresis) PMID:20625380
- rds1: rds1delta (deletion, gel electrophoresis) PMID:20625380
- rev3: rev3delta (deletion, gel electrophoresis) PMID:20625380
- rgf2: rgf2delta (deletion, gel electrophoresis) PMID:20625380
- rho4: rho4delta (deletion, gel electrophoresis) PMID:20625380
- rif1 (telomere length regulator Rif1): rif1-PP1 (amino_acid_mutation, Not assayed or wild type, gel electrophoresis) PMID:29774234; rif1::ura4+ (disruption, Not assayed or wild type, gel electrophoresis) PMID:29422503; rif1delta (deletion, gel electrophoresis) PMID:20625380; 5 more
- rnf170: rnf170delta (deletion, gel electrophoresis) PMID:20625380
- rpl2001: rpl2001delta (deletion, gel electrophoresis) PMID:20625380
- rpl2701: rpl2701delta (deletion, gel electrophoresis) PMID:20625380
- rpl3001: rpl3001delta (deletion, gel electrophoresis) PMID:20625380
- rpl901 (60S ribosomal protein L9): rpl901delta (deletion, gel electrophoresis) PMID:20625380
- rps2201: rps2201delta (deletion, gel electrophoresis) PMID:20625380
- rrp14 (ribosome biogenesis protein Rrp14-N): rrp14delta (deletion, gel electrophoresis) PMID:20625380
- rsa1: rsa1delta (deletion, gel electrophoresis) PMID:20625380
- rtf2: rtf2delta (deletion, gel electrophoresis) PMID:20625380
- ryh1: ryh1delta (deletion, gel electrophoresis) PMID:20625380
- sck2: sck2delta (deletion, gel electrophoresis) PMID:20625380
- sde2: sde2delta (deletion, Substance quantification) PMID:21333630
- set1: set1::Kan (disruption, Null, gel electrophoresis) PMID:12589755
- sfr1: sfr1delta (deletion, gel electrophoresis) PMID:20625380
- sgo1: sgo1delta (deletion, gel electrophoresis) PMID:20625380
- slm1: slm1delta (deletion, gel electrophoresis) PMID:20625380
- slx1 (structure-specific endonuclease catalytic subunit Slx1): slx1delta (deletion, gel electrophoresis) PMID:20625380
- snf5: snf5delta (deletion, gel electrophoresis) PMID:20625380
- spc2: spc2delta (deletion, gel electrophoresis) PMID:20625380
- SPOM_SPAC15E1.02C: SPAC15E1.02cdelta (deletion, gel electrophoresis) PMID:20625380
- SPOM_SPAC1687.07: SPAC1687.07delta (deletion, gel electrophoresis) PMID:20625380
- SPOM_SPAC17A2.10C: SPAC17A2.10cdelta (deletion, gel electrophoresis) PMID:20625380
- SPOM_SPAC1805.14: SPAC1805.14delta (deletion, gel electrophoresis) PMID:20625380
- SPOM_SPAC1952.06C (uncharacterized protein): SPAC1952.06cdelta (deletion, gel electrophoresis) PMID:20625380
- SPOM_SPAC22E12.18: SPAC22E12.18delta (deletion, gel electrophoresis) PMID:20625380
- SPOM_SPAC23C4.09C: SPAC23C4.09cdelta (deletion, gel electrophoresis) PMID:20625380
- SPOM_SPAC24H6.08: SPAC24H6.08delta (deletion, gel electrophoresis) PMID:20625380
- SPOM_SPAC29B12.11C: SPAC29B12.11cdelta (deletion, gel electrophoresis) PMID:20625380
- SPOM_SPAC3C7.04 (transcription factor): SPAC3C7.04delta (deletion, gel electrophoresis) PMID:20625380
- SPOM_SPAC3F10.16C: SPAC3F10.16cdelta (deletion, gel electrophoresis) PMID:20625380
- SPOM_SPAC4G8.04: SPAC4G8.04delta (deletion, gel electrophoresis) PMID:20625380
- SPOM_SPAC5H10.07: SPAC5H10.07delta (deletion, gel electrophoresis) PMID:20625380
- SPOM_SPAC6F6.13C: SPAC6F6.13cdelta (deletion, gel electrophoresis) PMID:20625380
- SPOM_SPAC9.02C: SPAC9.02cdelta (deletion, gel electrophoresis) PMID:20625380
- SPOM_SPAC926.06C: SPAC926.06cdelta (deletion, gel electrophoresis) PMID:20625380
- SPOM_SPAPB24D3.03: agm2delta (deletion, gel electrophoresis) PMID:20625380
- SPOM_SPAPB24D3.08C: SPAPB24D3.08cdelta (deletion, gel electrophoresis) PMID:20625380
- SPOM_SPBC1271.05C: SPBC1271.05cdelta (deletion, gel electrophoresis) PMID:20625380
- SPOM_SPBC146.02: SPBC146.02delta (deletion, gel electrophoresis) PMID:20625380
- SPOM_SPBC14F5.10C (ubiquitin-protein ligase E3): SPBC14F5.10cdelta (deletion, gel electrophoresis) PMID:20625380
- SPOM_SPBC18H10.05: SPBC18H10.05delta (deletion, gel electrophoresis) PMID:20625380
- SPOM_SPBC2A9.03: SPBC2A9.03delta (deletion, gel electrophoresis) PMID:20625380
- SPOM_SPBC365.16 (uncharacterized protein): SPBC365.16delta (deletion, gel electrophoresis) PMID:20625380
- SPOM_SPBC887.17: SPBC887.17delta (deletion, gel electrophoresis) PMID:20625380
- SPOM_SPCC18.17C: hsm3delta (deletion, gel electrophoresis) PMID:20625380
- SPOM_SPCC417.11C: SPCC417.11cdelta (deletion, gel electrophoresis) PMID:20625380
- SPOM_SPCC622.14: SPCC622.14delta (deletion, gel electrophoresis) PMID:20625380
- SPOM_SPCC63.06: wdr89delta (deletion, gel electrophoresis) PMID:20625380
- SPOM_SPCC736.02: SPCC736.02delta (deletion, gel electrophoresis) PMID:20625380
- SPOM_SPCC757.02C: SPCC757.02cdelta (deletion, gel electrophoresis) PMID:20625380
- spp1: spp1-14 (unknown, Not assayed or wild type, gel electrophoresis) PMID:12697806; spp1-4 (unknown, Not assayed or wild type, gel electrophoresis) PMID:12697806; spp1-21 (unknown, Not assayed or wild type, gel electrophoresis) PMID:12697806; 2 more
- spp2 (DNA primase large subunit Spp2): spp2-9 (unknown, Not assayed or wild type, gel electrophoresis) PMID:30796050; spp2-9 (unknown, Not assayed or wild type, gel electrophoresis) PMID:12697806; spp2-7 (unknown, Not assayed or wild type, gel electrophoresis) PMID:12697806; 1 more
- ssb3: ssb3delta (deletion, gel electrophoresis) PMID:20625380
- ssu72: ssu72delta (deletion, gel electrophoresis) PMID:30796050; ssu72-C13S (amino_acid_mutation, Not assayed or wild type, gel electrophoresis) PMID:30796050
- ste20: ste20delta (deletion, gel electrophoresis) PMID:19546237
- stm1: stm1delta (deletion, gel electrophoresis) PMID:20625380
- stn1: stn1-75 (amino_acid_mutation, Not assayed or wild type, gel electrophoresis) PMID:30796050; stn1-226 (amino_acid_mutation, Not assayed or wild type, gel electrophoresis) PMID:29774234; stn1-S74D (amino_acid_mutation, Not assayed or wild type, gel electrophoresis) PMID:30796050; 1 more
- swc3: swc3delta (deletion, gel electrophoresis) PMID:20625380
- swd1: swd1delta (deletion, gel electrophoresis) PMID:20625380
- swd22: swd22delta (deletion, gel electrophoresis) PMID:20625380
- taz1: taz1-uv3 (amino_acid_mutation, Not assayed or wild type, gel electrophoresis) PMID:9572142; taz1-I379R (amino_acid_mutation, Not assayed or wild type, Electrophoretic mobility shift assay data) PMID:21217703; taz1delta (deletion, gel electrophoresis) PMID:9034194; 19 more
- tbf1: tbf1delta (deletion, Other) PMID:19074598
- tif310: tif310delta (deletion, gel electrophoresis) PMID:20625380
- tlg2 (SNARE protein Tlg2): tlg2delta (deletion, gel electrophoresis) PMID:20625380
- tls1: tls1delta (deletion, gel electrophoresis) PMID:20625380; tls1delta (deletion, gel electrophoresis) PMID:25245948; tls1delta (deletion, Electrophoretic mobility shift assay data) PMID:41201383
- tmf1: tmf1delta (deletion, gel electrophoresis) PMID:20625380
- tom70: tom70delta (deletion, gel electrophoresis) PMID:20625380
- tor1: tor1delta (deletion, gel electrophoresis) PMID:19546237
- tpz1: tpz1+ (wild_type, Overexpression, gel electrophoresis) PMID:25131669; tpz1-W498R,I501R (amino_acid_mutation, Knockdown, Other) PMID:25330395; tpz1-L449A/I501R (amino_acid_mutation, Not assayed or wild type, Other) PMID:24013504; 8 more
- trm141: trm141delta (deletion, gel electrophoresis) PMID:20625380
- trt1: trt1-PK-tpz1 (fusion_or_chimera, Not assayed or wild type, gel electrophoresis) PMID:25131669; trt1delta (deletion, gel electrophoresis) PMID:26990647; trt1-PK-tpz1-K75A (fusion_or_chimera, Not assayed or wild type, gel electrophoresis) PMID:25131669; 1 more
- trx2: trx2delta (deletion, gel electrophoresis) PMID:20625380
- tyw3: tyw3delta (deletion, gel electrophoresis) PMID:20625380
- ubp8: ubp8delta (deletion, gel electrophoresis) PMID:20625380
- ulp1: ulp1delta (deletion, gel electrophoresis) PMID:20625380
- ulp2: ulp2delta (deletion, gel electrophoresis) PMID:20625380
- ura1: ura1delta (deletion, gel electrophoresis) PMID:20625380
- vip1: vip1delta (deletion, gel electrophoresis) PMID:20625380; vip1delta (deletion, gel electrophoresis) PMID:25398909
- vps8: vps8delta (deletion, gel electrophoresis) PMID:20625380
- wtf21: wtf21delta (deletion, gel electrophoresis) PMID:20625380
- yox1: yox1delta (deletion, gel electrophoresis) PMID:20625380
- ypa2: ypa2delta (deletion, gel electrophoresis) PMID:20625380
- ypt4: ypt4delta (deletion, gel electrophoresis) PMID:20625380
- zfs1: zfs1delta (deletion, gel electrophoresis) PMID:20625380

Phenotype: elongated telomeres during vegetative growth
A physical cellular phenotype observed in the vegetative growth phase of the life cycle in which cells form telomeres that are longer than normal.
Identifier: FYPO:0002019
Synonyms: increased telomere length during vegetative growth; long telomeres during vegetative growth
Parent terms: is a abnormal telomere length during vegetative growth
